Congenital ectopic pupil
Homo sapiens, DisGeNET, all sources

UMLS: C1271219
Class: Congenital Abnormality

Score 0.1 to 0.3 (13):
- CTBP1 (C-terminal binding protein 1)
- FBN1 (fibrillin 1)
- FOXC1 (forkhead box C1)
- LETM1 (leucine zipper and EF-hand containing transmembrane protein 1)
- TBX2 (T-box transcription factor 2)
- WHCR (Wolf-Hirschhorn syndrome)
- NSD2 (nuclear receptor binding SET domain protein 2)
- ZEB2 (zinc finger E-box binding homeobox 2)
- MAB21L2 (mab-21 like 2)
- CPLX1 (complexin 1)
- CPAMD8 (C3 and PZP like alpha-2-macroglobulin domain containing 8)
- FGFRL1 (fibroblast growth factor receptor like 1)
- ADAMTSL4 (ADAMTS like 4)

Score below 0.1, mostly text-mined (1):
- PAX6 (paired box 6)
